Disease: ankylosing spondylitis
Species: Danio rerio
Database: Alliance of Genome Resources disease annotations
Description: An arthritis that results in inflammation in the joints of the spine and pelvis. The disease has symptom pain, has symptom stiffness in the spine, has symptom stiffness in the neck, has symptom stiffness in the hips, has symptom stiffness in the jaw and has symptom stiffness in the rib cage.
Identifier: DOID:7147
Synonyms: ankylosing spondylarthritides; ankylosing spondylarthritis; ankylosing spondyloarthritides; ankylosing spondyloarthritis; Bechterew's disease; Bechterew Disease
Parent terms: is a autoimmune disease of musculoskeletal system; is a ankylosis; is a primary immunodeficiency disease; is a spondylitis; is a arthritis
Child terms with annotated genes: ankylosing spondylitis 1 (10)
Evidence codes: IEA electronic annotation

Associated genes (57):
- mhc2dga (major histocompatibility complex class II DGA gene): implicated via orthology, IEA based on HLA-DQA1 (Hsa)
- ptger4b (prostaglandin E receptor 4 (subtype EP4) b): implicated via orthology, IEA based on PTGER4 (Hsa)
- tap2a (transporter associated with antigen processing, subunit type a): implicated via orthology, IEA based on TAP2 (Hsa)
- ano6 (anoctamin 6): implicated via orthology, IEA based on ANO6 (Hsa)
- mhc1zca (major histocompatibility complex class I ZCA): implicated via orthology, IEA based on HLA-B (Hsa)
- crp3 (C-reactive protein 3): marker via orthology, IEA based on CRP (Hsa)
- mhc1uba (major histocompatibility complex class I UBA): implicated via orthology, IEA based on HLA-B (Hsa)
- il17a/f3 (interleukin 17a/f3): implicated via orthology, IEA based on IL17A (Hsa)
- tnfrsf1b (tumor necrosis factor receptor superfamily, member 1B): implicated via orthology, IEA based on TNFRSF1B (Hsa)
- mhc1zja (major histocompatibility complex class I ZJA): implicated via orthology, IEA based on HLA-B (Hsa)
- igfbp3 (insulin like growth factor binding protein 3): marker via orthology, IEA based on IGFBP3 (Hsa)
- mhc1uma (major histocompatibility complex class I UMA): implicated via orthology, IEA based on HLA-B (Hsa)
- cyp1a (cytochrome P450, family 1, subfamily A): implicated via orthology, IEA based on CYP1A1 (Hsa)
- pgfa (placental growth factor a): marker via orthology, IEA based on PGF (Hsa)
- crp7 (C-reactive protein 7): marker via orthology, IEA based on CRP (Hsa)
- vip (vasoactive intestinal peptide): marker via orthology, IEA based on VIP (Hsa)
- tap2c (transporter associated with antigen processing, subunit type c): implicated via orthology, IEA based on TAP2 (Hsa)
- irak1 (interleukin 1 receptor associated kinase 1): implicated via orthology, IEA based on IRAK1 (Hsa)
- aspn (asporin (LRR class 1)): implicated via orthology, IEA based on ASPN (Hsa)
- jak2b (Janus kinase 2b): implicated via orthology, IEA based on JAK2 (Hsa)
- il6 (interleukin 6 (interferon, beta 2)): marker via orthology, IEA based on IL6 (Hsa)
- crp6 (C-reactive protein 6): marker via orthology, IEA based on CRP (Hsa)
- mhc2dgb (major histocompatibility complex class II DGB gene): implicated via orthology, IEA based on HLA-DQB1 (Hsa), HLA-DRB1 (Hsa)
- mhc1zda (major histocompatibility complex class I ZDA): implicated via orthology, IEA based on HLA-B (Hsa)
- vipb (vasoactive intestinal peptide b): marker via orthology, IEA based on VIP (Hsa)
- crp4 (C-reactive protein 4): marker via orthology, IEA based on CRP (Hsa)
- mthfr (methylenetetrahydrofolate reductase (NAD(P)H)): implicated via orthology, IEA based on MTHFR (Hsa)
- mhc2d8.45b1 (major histocompatibility complex class II d8.45b1): implicated via orthology, IEA based on HLA-DQB1 (Hsa), HLA-DRB1 (Hsa)
- mhc1zba (major histocompatibility complex class I ZBA): implicated via orthology, IEA based on HLA-B (Hsa)
- adipoqa (adiponectin, C1Q and collagen domain containing, a): marker via orthology, IEA based on ADIPOQ (Hsa)
- mhc2daa (major histocompatibility complex class II DAA gene): implicated via orthology, IEA based on HLA-DQA1 (Hsa)
- jak2a (Janus kinase 2a): implicated via orthology, IEA based on JAK2 (Hsa)
- psmb9b (proteasome 20S subunit beta 9b): implicated via orthology, IEA based on PSMB9 (Hsa)
- ptger4a (prostaglandin E receptor 4 (subtype EP4) a): implicated via orthology, IEA based on PTGER4 (Hsa)
- il23r (interleukin 23 receptor): implicated via orthology, IEA based on IL23R (Hsa)
- apcs (amyloid P component, serum): marker via orthology, IEA based on CRP (Hsa)
- kdm5a (lysine demethylase 5A): implicated via orthology, IEA based on KDM5A (Hsa)
- tap2t (transporter associated with antigen processing, subunit type t, teleost specific): implicated via orthology, IEA based on TAP2 (Hsa)
- zgc:123107 (zgc:123107): implicated via orthology, IEA based on HLA-DQA1 (Hsa)
- ace (angiotensin I converting enzyme (peptidyl-dipeptidase A) 1): implicated via orthology, IEA based on ACE (Hsa)
- mhc2dab (major histocompatibility complex class II DAB gene): implicated via orthology, IEA based on HLA-DQB1 (Hsa), HLA-DRB1 (Hsa)
- mhc1zea (major histocompatibility complex class I ZEA): implicated via orthology, IEA based on HLA-B (Hsa)
- mhc2dbb (major histocompatibility complex class II DBB gene): implicated via orthology, IEA based on HLA-DQB1 (Hsa), HLA-DRB1 (Hsa)
- crp5 (c-reactive protein, pentraxin-related 5): marker via orthology, IEA based on CRP (Hsa)
- adipoqb (adiponectin, C1Q and collagen domain containing, b): marker via orthology, IEA based on ADIPOQ (Hsa)
- psmb9a (proteasome 20S subunit beta 9a): implicated via orthology, IEA based on PSMB9 (Hsa)
- tap1 (transporter 1, ATP-binding cassette, sub-family B (MDR/TAP)): implicated via orthology, IEA based on TAP1 (Hsa)
- mhc2dcb (major histocompatibility complex class II DCB gene): implicated via orthology, IEA based on HLA-DQB1 (Hsa), HLA-DRB1 (Hsa)
- tlr4ba (toll-like receptor 4b, duplicate a): marker via orthology, IEA based on TLR4 (Hsa)
- il17a/f1 (interleukin 17a/f1): implicated via orthology, IEA based on IL17A (Hsa)
- mhc1zfa (major histocompatibility complex class I ZFA): implicated via orthology, IEA based on HLA-B (Hsa)
- thbd (thrombomodulin): marker via orthology, IEA based on THBD (Hsa)
- ptger4c (prostaglandin E receptor 4 (subtype EP4) c): implicated via orthology, IEA based on PTGER4 (Hsa)
- si:busm1-194e12.8 (si:busm1-194e12.8): implicated via orthology, IEA based on HLA-DQA1 (Hsa)
- pgfb (placental growth factor b): marker via orthology, IEA based on PGF (Hsa)
- tlr5a (toll-like receptor 5a): marker via orthology, IEA based on TLR5 (Hsa)
- tlr5b (toll-like receptor 5b): marker via orthology, IEA based on TLR5 (Hsa)

Further genes annotated to more specific terms (2):
b2m zmp:0000001138
